# PYGO1 (pygopus family PHD finger 1)

Organism: Homo sapiens
Source: RegNetwork

Targets (2):
- BCL9 (BCL9 transcription coactivator)
- CTNNB1 (catenin beta 1)
